positive regulation of peptide hormone secretion
Bos taurus, Gene Ontology annotations

Any process that increases the rate, frequency, or extent of the regulated release of a peptide hormone from secretory granules.

Identifier: GO:0090277
Parent terms: is a positive regulation of peptide secretion; is a positive regulation of hormone secretion; is a regulation of peptide hormone secretion
Regulates: positively regulates peptide hormone secretion
Child terms with annotated genes: positive regulation of insulin secretion (27); positive regulation of corticotropin secretion (2); positive regulation of corticotropin-releasing hormone secretion (1); positive regulation of growth hormone secretion (4); positive regulation of somatostatin secretion (1)
Aspect: biological process
Evidence codes: IDA direct assay; IEA electronic annotation; ISS sequence or structural similarity

Genes annotated directly (4):
- FGG (fibrinogen gamma chain): involved in, IEA
- GRP (gastrin releasing peptide): involved in, ISS
- INS (insulin): involved in, IDA (happens during lactation) PMID:12881203
- TFR2 (transferrin receptor 2): involved in, IEA

Further genes annotated to more specific terms (32):
EFNA5, TNFSF11, GHRH, NEUROD1, GCK, NLGN2, ADCYAP1, CACNG4, CRH, GHRL, GPER1, GCG, RFX6, BAIAP3, PPP3CB, ABCC8, MLXIPL, PDX1, RAC1, SCT, IRS2, NR1H4, CACNA2D1, CRHR1, TRPM5,
NNAT, BLK, SELENOT, UCN3, ADCY8, MCU, GPLD1
